CNST
Homo sapiens, miEAA, NPInter mature

microRNAs (15):
hsa-miR-1272, hsa-miR-936, hsa-miR-524-3p, hsa-miR-381-3p, hsa-miR-624-3p, hsa-miR-485-3p, hsa-miR-520d-3p, hsa-miR-1265, hsa-miR-126-3p, hsa-miR-655-3p, hsa-miR-873-5p, hsa-miR-27a-3p, hsa-miR-27b-3p, hsa-miR-505-3p, hsa-miR-300
